# DUSP4

Organism: Homo sapiens
Source: Harmonizome dataset DEPOD Substrates of Phosphatases
Set type: phosphatase
Association: substrate-phosphatase associations from curation of literature and protein informatics databases
Measurement: association by data aggregation

dual specificity phosphatase 4. The protein encoded by this gene is a member of the dual specificity protein phosphatase subfamily. These phosphatases inactivate their target kinases by dephosphorylating both the phosphoserine/threonine and phosphotyrosine residues. They negatively regulate members of the mitogen-activated protein (MAP) kinase superfamily (MAPK/ERK, SAPK/JNK, p38), which are associated with cellular proliferation and differentiation. Different members of the family of dual specificity phosphatases show distinct substrate specificities for various MAP kinases, different tissue distribution and subcellular localization, and different modes of inducibility of their expression by extracellular stimuli. This gene product inactivates ERK1, ERK2 and JNK, is expressed in a variety of tissues, and is localized in the nucleus. Two alternatively spliced transcript variants, encoding distinct isoforms, have been observed for this gene. In addition, multiple polyadenylation sites have been reported. [provided by RefSeq, Jul 2008] (NCBI Entrez Gene Database, 1846)

Genes (3):
- MAPK1 (mitogen-activated protein kinase 1)
- MAPK3 (mitogen-activated protein kinase 3)
- MAPK9 (mitogen-activated protein kinase 9)

Link: http://www.koehn.embl.de/depod/showp.php?gene=DUSP4
